Organism: Canis lupus familiaris
Source: Gene Ontology annotations
Aspect: biological process
Evidence codes: IEA electronic annotation

Genes annotated directly (1):
- KCNQ1 (potassium voltage-gated channel subfamily Q member 1): involved in, IEA

Further genes annotated to more specific terms (11):
EGR1 GPR176 ID2 KCNMA1 HCRTR2 CIART MC3R BTBD9 TP53 PLN NR1D2

GO term: rhythmic behavior
The specific behavior of an organism that recur with measured regularity.
Identifier: GO:0007622
Synonyms: rhythmic behavioral response to stimulus; rhythmic behaviour; rhythmic behavioural response to stimulus
Parent terms: is a behavior
Child terms with annotated genes: circadian behavior (11)
